# methionyl-tRNA formyltransferase activity (GO:0004479)

Organism: Homo sapiens
Source: miEAA, GO Annotations indirect mature

microRNAs (26):
- hsa-miR-296-5p
- hsa-miR-4293
- hsa-miR-6724-5p
- hsa-miR-4768-3p
- hsa-miR-155-5p
- hsa-miR-6840-3p
- hsa-miR-6894-5p
- hsa-miR-4722-5p
- hsa-miR-4786-5p
- hsa-miR-665
- hsa-miR-125b-2-3p
- hsa-miR-4433a-3p
- hsa-miR-6808-5p
- hsa-miR-6893-5p
- hsa-miR-4457
- hsa-miR-935
- hsa-miR-6773-5p
- hsa-miR-940
- hsa-miR-635
- hsa-miR-3974
- hsa-miR-624-3p
- hsa-miR-6774-5p
- hsa-miR-513b-5p
- hsa-miR-6849-3p
- hsa-miR-3714
- hsa-miR-1288-5p
